Organism: Homo sapiens
Source: Harmonizome dataset COMPARTMENTS Curated Protein Localization Evidence Scores
Set type: cellular component
Association: protein-cellular component associations by integrating evidence from manual literature curation
Measurement: association by literature curation

Genes (7):
IKBKG, ERC1, IKBKB, CHUK, PYCARD, TRIM40, PYDC1

Set: ikappab kinase complex
A trimeric protein complex that phosphorylates inhibitory-kappaB (I-kappaB) proteins. The complex is composed of two kinase subunits (alpha and beta) and a regulatory gamma subunit (also called NEMO). In a resting state, NF-kappaB dimers are bound to inhibitory IKB proteins, sequestering NF-kappaB in the cytoplasm. Phosphorylation of I-kappaB targets I-kappaB for ubiquitination and proteasomal degradation, thus releasing the NF-kappaB dimers, which can translocate to the nucleus to bind DNA and regulate transcription. (Gene Ontology, GO_0008385)
